# maltose binding

Organism: Arabidopsis thaliana
Source: Gene Ontology annotations
Aspect: molecular function
Evidence codes: IDA direct assay

Binding to maltose.

Genes annotated directly (3):
- AKINBETA1 (5'-AMP-activated protein kinase beta-2 subunit protein): enables, IDA PMID:30003611
- AT2G28060 (5'-AMP-activated protein kinase beta-2 subunit protein): enables, IDA PMID:30003611
- SNF4 (sucrose nonfermenting-like protein): enables, IDA PMID:30003611

Identifier: GO:1901982
Parent terms: is a disaccharide binding
